photosensitivity disease
Danio rerio, Alliance of Genome Resources disease annotations

Abnormal responses to sunlight or artificial light due to extreme reactivity of light-absorbing molecules in tissues. It refers almost exclusively to skin photosensitivity, including sunburn, reactions due to repeated prolonged exposure in the absence of photosensitizing factors, and reactions requiring photosensitizing factors such as photosensitizing agents and certain diseases. With restricted reference to skin tissue, it does not include photosensitivity of the eye to light, as in photophobia or photosensitive epilepsy.

Identifier: DOID:3159
Synonyms: actinic dermatitis; Actinic Reticuloid Syndrome; Actinic Reticuloid Syndromes; Chronic Actinic Dermatitis; Photodermatitis; Photosensitivity Disorder
Parent terms: is a dermatitis; is a skin disease
Child terms with annotated genes: xeroderma pigmentosum (12); UV-sensitive syndrome (3); Kindler syndrome (2); photosensitive trichothiodystrophy (3)
Evidence codes: IEA electronic annotation

Associated genes (9):
- mhc2d8.45b1 (major histocompatibility complex class II d8.45b1): implicated via orthology, IEA based on HLA-DRB1 (Hsa)
- brd2b (bromodomain containing 2b): implicated via orthology, IEA based on BRD2 (Hsa)
- elna (elastin a): marker via orthology, IEA based on ELN (Hsa)
- brd2a (bromodomain containing 2a): implicated via orthology, IEA based on BRD2 (Hsa)
- mhc2dbb (major histocompatibility complex class II DBB gene): implicated via orthology, IEA based on HLA-DRB1 (Hsa)
- mhc2dcb (major histocompatibility complex class II DCB gene): implicated via orthology, IEA based on HLA-DRB1 (Hsa)
- mhc2dab (major histocompatibility complex class II DAB gene): implicated via orthology, IEA based on HLA-DRB1 (Hsa)
- mhc2dgb (major histocompatibility complex class II DGB gene): implicated via orthology, IEA based on HLA-DRB1 (Hsa)
- elnb (elastin b): marker via orthology, IEA based on ELN (Hsa)

Further genes annotated to more specific terms (17):
xpc ddb2 ercc1 ercc4 ercc3 ercc6 uvssa polh ercc2 fermt2 ercc8 terf2 ddb1 ercc5 xpa gtf2h5 fermt1
